Transcription factor: NFYA (nuclear transcription factor Y subunit alpha)
Species: Homo sapiens
Database: ChEA3 tissue library, all tissues
Content: genes co-expressed with the factor in samples of this tissue

Co-expressed genes (300):
TRIM42 RP11-384K6.6 SOFU1 C21orf140 SPATA31C2 TXNDC2 U51561.1 HMGB4 PRM1 SPATA31A1 RP11-98J23.1 RNF148 SPATA31A3 GTSF1L AKAP4 RP11-1379J22.7 SPATA31A5 CABS1 SRRM5 KIF2B FSCB SPATA31D1 RP11-798K23.3 GARIN3 CCDC54
RP11-266L9.3 RP11-360D2.1 GARIN6 OR7E104P C20orf173 TSKS ANKRD53 RNF151 RP11-848G14.5 SOX30 PRM3 AC130709.1 DUSP21 PRM2 SPATA31F1 H1-7 TBC1D3F DRICH1 CAPZA3 HOMER2P1 SPATA31F2P TCP11 ODF1 TNP1 HSFY1P1
ZIM2 OR2H1 TPD52L3 TPPP2 CFAP144P1 SPATA31C1 TEX44 SLC6A10P SPACA4 C2orf78 TBC1D28 RP11-613H2.1 RNF133 SUMO1P1 GTF2IP12 TSSK3 C20orf141 SPATA31E1 RP11-727F15.14 PGK2 RP11-404K5.2 CRISP2 SPPL2C RP11-526D8.7 MS4A14
GTF2IP20 C3orf22 PRNT TSSK6 AHCTF1 LRTM3 RP11-527L4.9 SPATA31D5P TMEM31 SPATA3 CCDC188 GARIN1B DNAJB8 OR7E156P FAM187B TBATA SPANXN5 ACTL7B CTAGE1 RP4-816N1.8 C10orf120 CTA-246H3.8 LRRC37A6P ACSBG2 SMCP
PRR30 RP11-104H15.12 RP11-566K19.5 GARIN5B LRRC74A TBC1D26 CALR3 RP11-100G15.12 NEFHP1 TEX55 RP11-244K5.6 TMCO2 FAM209B RP11-457D20.2 ELOA2 ACTL7A HSPA1L CTC-441N14.4 LELP1 AC009502.1 RP11-249L12.1 TRIP12 CCDC185 NUP153 C16orf78
OR7E101P NSUN4 TMCO5B RAD21L1 RP11-823P9.3 TTLL8 CIMAP1D DNAJB7 FAM209A RP11-486O13.5 TMEM191A PRSS37 KIFC1 UBQLNL UBE2U RP11-114H24.2 RNASEH1P2 BPIFA3 SPZ1 EIF4BP8 PPP1R2C DCAF1 NPIPB7 TRMT5 FNDC8
SEPTIN4 RP11-578F21.4 UBL4B HNRNPU HLA-F SPATA31A6 ADAM6 GOLGA6L7 ACTRT2 RP13-254B10.1 GOLGA6L10 GOLGA6L22 RP5-1042K10.12 SPANXN1 MS4A6E RP5-1047A19.6 GOLGA8K SPEM2 PCSK4 CTB-134H23.2 RP11-566K19.9 GOLGA6B RP11-1023L17.2 TEKT5 BOD1L2
C10orf62 MROH5 CPAP PHF7 AXDND1 SPMAP1 CAPRIN1 NUP98 GOLGA6D TNKS2 FBXO39 GOLGA6L3P SPEM1 AKAP1 ALMS1 ACKR5 GOLGA6C TSSK2 C2CD4D DBIL5P IQCF4P OR11K1P LRRC37A4P NPIPB6 UBQLN3
RIMBP3 CBY2 IRGC C11orf42 ACIN1 OXCT2 PRSS54 RGS22 LRRC37A12P NT5DC4 EIF3A ASS1P2 ETNK2 ISG20L2 SMG7 PRSS58 RP11-24M17.5 RP11-91K8.4 RANBP2 SPATC1 TMEM191C HSFY2 RP11-15B24.3 LMNTD2 LMNB1
HOMER2P2 GOLGA6L6 GIGYF2 KDM3A SPATA31D3 RGPD3 KRT33A BNIP3P11 TMEM191B FAM90A1 TBC1D3G ZDHHC19 GOLGA6L5P H1-9P TSPAN16 COX8C GOLGA6L2 DNAJC4 CLPB IQCF1 TEX56P RP11-402G3.5 SF1 TUT7 TBC1D3P1
RP11-364B14.3 RP11-272L13.4 ZNF646 SIRPD SMKR1 LRRC37A3 RP11-508N22.9 ZMYND15 PUM2 NSD1 AC005077.14 AKAP3 EQTN RTP5 EIF4G1 C22orf31 TCF20 RP11-603B24.2 USP7 TMEM63B ASB12 RP11-974F13.5 ZNRF4 GOLGA8T OR5E1P
ZNF226 ZNF513 SPMIP4 TRIM17 GOLGA2P6 RP11-162O14.1 RP11-162O14.2 TOPBP1 RP11-632K20.6 ZNF281 GOLGA8F ST6GALNAC2 CHD4 TBC1D3B VCX AKNAD1 BRD2 VCX3B INCENP CCNY SPMAP2 MTOR DHX9 CARM1 VCY
